# Rbmx (RNA binding motif protein, X chromosome)

Organism: Mus musculus
Source: TFLink, small-scale evidence

Targets (1):
- Jund (jun D proto-oncogene, AP-1 transcription factor subunit): inferred by curator [TRRUST]; PMID 16707624, 29087512
